Organism: Xenopus laevis
Source: Alliance of Genome Resources disease annotations
Evidence codes: IEA electronic annotation

Associated genes (1):
- eif4a2.L (eukaryotic translation initiation factor 4A2 L homeolog): implicated via orthology, IEA based on EIF4A2 (Hsa)

Disease: neurodevelopmental disorder with hypotonia and speech delay
A syndrome characterized by global developmental delay, impaired intellectual development with poor or absent speech, and fine and gross motor delay that has material basis in heterozygous or compound heterozygous mutation in the EIF4A2 gene on chromosome 3q27.3.
Identifier: DOID:0070512
Synonyms: NEDHSS; NEURODEVELOPMENTAL DISORDER WITH HYPOTONIA AND SPEECH DELAY, WITH OR WITHOUT SEIZURES
Parent terms: is a autosomal genetic disease; is a epilepsy; is a syndrome; is a Neurodevelopmental Disorders
